Organism: Homo sapiens
Source: Harmonizome dataset HMDB Metabolites of Enzymes
Set type: metabolite
Association: protein-metabolite associations by manual literature curation
Measurement: association by literature curation

Genes (34):
APOA1, APOA4, APOA5, APOB, APOC3, APOE, CD36, CEL, CES1, CETP, CPT1A, CPT1B, CPT2, DGAT1, DGAT2, LIPA, LIPC, LIPE, LIPF, LIPG, LPL, MGLL, MOGAT1, MOGAT2, MOGAT3,
MTTP, P4HB, PLB1, PNLIP, PNLIPRP1, PNLIPRP2, PNPLA3, PNPLA4, SLC27A1

Gene list: TG(18:0/16:0/20:2n6)
Link: http://www.hmdb.ca/metabolites/HMDB44736
